# succinate:fumarate antiporter activity

Organism: Arabidopsis thaliana
Source: Gene Ontology annotations
Aspect: molecular function
Evidence codes: IBA biological aspect of ancestor

Enables the transfer of a solute or solutes from one side of a membrane to the other according to the reaction: succinate(out) + fumarate(in) = succinate(in) + fumarate(out).

Genes annotated directly (1):
- mSFC1 (Mitochondrial substrate carrier family protein): enables, IBA

Identifier: GO:0005469
Parent terms: is a fumarate transmembrane transporter activity; is a succinate transmembrane transporter activity; is a antiporter activity
